Organism: Canis lupus familiaris
Source: Gene Ontology annotations
Aspect: biological process
Evidence codes: IEA electronic annotation

Genes annotated directly (2):
- DRD2 (dopamine receptor D2): involved in, IEA
- SORL1 (sortilin related receptor 1): involved in, IEA

GO term: positive regulation of glial cell-derived neurotrophic factor production
Any process that activates or increases the frequency, rate or extent of glial cell-derived neurotrophic factor production.
Identifier: GO:1900168
Synonyms: positive regulation of GDNF production
Parent terms: is a positive regulation of cytokine production; is a regulation of glial cell-derived neurotrophic factor production
Regulates: positively regulates glial cell-derived neurotrophic factor production
